Organism: Homo sapiens
Source: Enrichr library TargetScan microRNA 2017
Set type: predicted targets of a microRNA
Resource: http://www.targetscan.org/

Genes (1997):
A1CF, A4GNT, AAK1, AARD, AASDHPPT, AASS, ABCA10, ABCA9, ABCE1, ABHD15, ABHD18, ABL2, ABLIM1, ABLIM2, ABT1, ACADL, ACE, ACHE, ACLY, ACSL3, ACSL5, ACSL6, ACSS1, ACTBL2, ACTMAP,
ACVR2A, ACVR2B, ACY1, ACYP2, ADAM22, ADAM30, ADAM9, ADAMTS5, ADAMTS6, ADAMTS9, ADARB2, ADD1, ADGRA1, ADGRL3, ADGRL4, ADH4, ADH7, ADI1, ADPRH, AEBP2, AFAP1L1, AFAP1L2, AFF1, AFG2A, AGFG1,
AGO1, AGPAT3, AHCTF1, AICDA, AK2, AK3, AK5, AKAP19, AKAP5, AKNAD1, ALDH1A3, ALDH1L2, ALDH5A1, ALG1, ALKBH4, ALPK3, ALPP, AMACR, AMDHD1, AMER1, AMER2, AMMECR1, AMOT, ANAPC13, ANAPC16,
ANAPC7, ANGPT1, ANGPTL6, ANK2, ANKFY1, ANKRD12, ANKRD33B, ANKRD34C, ANO5, ANTXR1, ANTXR2, ANXA5, AOPEP, AP1G1, AP3S2, APH1B, APOBEC2, APOBEC3A, APOL1, APOL6, APOOL, APP, APPBP2, AQP5, ARB2A,
AREL1, ARFIP2, ARHGAP11A, ARHGAP21, ARHGAP26, ARHGAP35, ARHGAP36, ARHGEF10, ARHGEF12, ARHGEF26, ARHGEF39, ARHGEF5, ARHGEF6, ARHGEF7, ARIH2, ARIH2OS, ARL1, ARL11, ARL17A, ARL2, ARL5A, ARL5B, ARMC1, ARMC10, ARMC8,
ARPIN-AP3S2, ARPP19, ARRDC3, ASAP2, ASB1, ASB3, ASB5, ASB7, ASCC3, ASCL1, ASPH, ATAT1, ATF3, ATG12, ATG2B, ATL2, ATOSA, ATP11B, ATP1A2, ATP1B4, ATP2A2, ATP2B1, ATP6V1D, ATP6V1G1, ATP8A1,
ATP8A2, ATP9A, ATP9B, ATRNL1, ATXN1, AVPI1, B3GALT6, B3GLCT, B4GALT5, B4GALT6, BACE1, BATF2, BCAP29, BCAT1, BCKDHB, BCL2, BCL2L11, BCL2L15, BCLAF3, BDP1, BEAN1, BEND4, BEND6, BHLHE41, BICD2,
BICRAL, BID, BLTP3A, BMPR1B, BMPR2, BMS1, BNC2, BNIP3L, BRWD1, BSN, BTN3A2, BTNL3, BTNL9, C10orf105, C11orf58, C11orf87, C12orf76, C14orf39, C14orf93, C15orf62, C17orf75, C18orf54, C1GALT1, C1orf116, C1orf21,
C20orf203, C2orf68, C6orf132, C8orf44-SGK3, C9orf72, CA2, CABP4, CACNA1C, CACNB4, CADM2, CADM4, CAMK1D, CAMK4, CAPN5, CARD10, CARD9, CARF, CASK, CASKIN2, CASP14, CASQ2, CAV2, CBFA2T2, CBL, CBLN2,
CBS, CBX7, CCDC121, CCDC126, CCDC142, CCDC3, CCDC30, CCDC43, CCDC50, CCDC69, CCDC93, CCL4, CCND1, CCNE2, CCNI2, CCR7, CCSER1, CCSER2, CD274, CD28, CD300LG, CD302, CD40LG, CD80, CD81,
CD83, CD93, CD96, CDAN1, CDC14B, CDC27, CDC42, CDC42EP3, CDC42SE1, CDC42SE2, CDC50A, CDC73, CDCP1, CDH23, CDK17, CDK19, CDON, CDYL, CEACAM5, CEACAM6, CEACAM8, CELF1, CENPO, CEP135, CEP350,
CEP44, CEP63, CEP68, CERK, CERS1, CERS6, CERT1, CFAP206, CFAP263, CFAP300, CFAP68, CHAMP1, CHIC1, CHKB, CHML, CHMP2B, CHRAC1, CHRNA5, CHRNB2, CHST6, CIC, CILK1, CIP2A, CISD2, CLCN5,
CLDN1, CLDN11, CLDN12, CLEC12B, CLEC1B, CLEC2D, CLEC3A, CLEC5A, CLHC1, CLIC4, CLIP3, CLIP4, CLMN, CLN5, CLOCK, CLPTM1, CLU, CMTM3, CMTM6, CMTR2, CNBP, CNDP2, CNGB1, CNGB3, CNKSR2,
CNNM1, CNP, CNPY1, CNTD1, CNTNAP2, COA5, COA7, COBL, COG5, COL10A1, COL19A1, COL4A1, COMT, CORO2A, COX15, CPD, CPEB2, CPEB3, CPEB4, CPLX4, CPM, CPSF6, CPSF7, CPT1A, CREB1,
CREB3L2, CREB5, CREBRF, CREBZF, CRIM1, CRKL, CRP, CRTC3, CRX, CRY1, CSDC2, CSMD1, CSRNP2, CSRNP3, CT47A1, CT47A10, CT47A11, CT47A2, CT47A3, CT47A4, CT47A5, CT47A6, CT47A7, CT47A8, CT47A9,
CT47B1, CTNS, CTSC, CTSV, CTTNBP2NL, CTXN2, CUL5, CUX1, CXCR2, CYB5D2, CYP20A1, CYP46A1, CYSLTR2, CYSTM1, CYTH4, CYTL1, CYYR1, DAAM2, DBNL, DCAF4L1, DCAF8L1, DCAKD, DCP2, DCTN5, DCUN1D5,
DDHD1, DDOST, DDX52, DEAF1, DENND1B, DENND5B, DENND6A, DEPDC1, DERL1, DFFA, DGKB, DGKD, DGKE, DHDDS, DHX8, DIABLO, DICER1, DIDO1, DIP2A, DIP2B, DIS3, DIS3L, DISC1, DLG2, DLG5,
DMAC1, DMRT1, DNAJB6, DNAJC16, DNAJC21, DNAJC25, DNAJC5B, DNAL1, DNASE2, DNMT3B, DNTTIP2, DOCK4, DOK5, DOK6, DORIP1, DPF2, DPH6, DPP10, DPPA4, DPY19L4, DPYD, DPYSL5, DRD1, DSEL, DSG3,
DSTYK, DTNA, DTX4, DUOX1, DYNC1I1, DYNC2LI1, DYNLT3, DYNLT5, DYRK1A, DYRK2, DZIP1, E2F7, E2F8, ECM2, EDA2R, EEA1, EEF1AKMT1, EFCAB14, EFEMP1, EFHD1, EFHD2, EFNB2, EFR3B, EGF, EGLN3,
EIF1AD, EIF1AX, EIF1B, EIF2S1, EIF3A, EIF4E, EIF4E3, EIF4EBP2, EIF4H, EIF5AL1, ELAPOR1, ELAVL1, ELAVL2, ELK4, ELMOD2, ELOB, ELOVL6, EMC8, EMX2, ENAH, ENC1, ENDOD1, ENOX2, ENPEP, ENPP6,
ENTPD1, ENTPD4, ENTPD7, ENTREP2, ENY2, EPB41L3, EPB41L4B, EPB41L5, EPC2, EPCIP, EPG5, EPHA3, EPHA5, EPHA6, EPHA7, EPM2AIP1, ERAP1, ERAP2, ERBB4, ERBIN, ERCC4, ERCC8, ERICH3, ERP27, ERVFRD-1,
ESAM, ESR1, ESYT3, ETS1, EVI2A, EVI5, EXOC5, EXOSC2, EYA1, EYS, F11R, F2R, F8, FAM107A, FAM120AOS, FAM120C, FAM124A, FAM13A, FAM13C, FAM161A, FAM168B, FAM170B, FAM184B, FAM20A, FAM219A,
FAM222A, FAM222B, FANCD2, FARP1, FASLG, FASTKD2, FAT3, FAXC, FBXL17, FBXL18, FBXL2, FBXO21, FBXO33, FBXO40, FBXO41, FBXO45, FBXO47, FBXO8, FBXW2, FCHO2, FCRL1, FCRL6, FCRLA, FDX1, FDX2,
FFAR2, FGF12, FGF2, FGL2, FHL1, FKBP5, FKBP7, FLG2, FLNB, FLVCR1, FMN1, FMO3, FNIP1, FOXA1, FOXD4L4, FOXD4L5, FOXN3, FOXP2, FOXQ1, FRMPD4, FRS2, FRZB, FSD1L, FTO, FUBP3,
FXN, FXYD4, FXYD6, FYB1, FYRD1, FZD3, FZD4, FZD5, GAB1, GABBR2, GABPAP1, GABRA4, GABRP, GAL3ST3, GALC, GALM, GALNT13, GALNT7, GALNT8, GAN, GAREM2, GARRE1, GASK1B, GATAD2B, GATC,
GBP4, GCA, GCNT1, GCSAM, GDAP1, GDAP2, GDF10, GDPD4, GEMIN5, GEMIN8, GFPT1, GFRA1, GFRA4, GGCX, GGPS1, GID8, GIMAP7, GIMAP8, GJC1, GLCE, GLIS2, GLUD1, GLUD2, GLYATL3, GLYR1,
GNA12, GNAO1, GNB1, GNB4, GNG5, GNGT1, GNL3L, GNPAT, GNRHR, GOLGA7, GOLGB1, GOLM1, GOLM2, GOLPH3L, GORAB, GOSR1, GPAT4, GPATCH8, GPBP1, GPKOW, GPR137C, GPR155, GPR160, GPR171, GPR26,
GPR39, GPR75-ASB3, GPR83, GPR84, GPR85, GPRASP1, GPRASP3, GPRC5B, GPRIN3, GPX8, GREB1, GREM1, GRHL2, GRIA2, GRIN2A, GRIN3A, GRM1, GRM5, GSDME, GSE1, GSTM3, GSTM4, GTF2H5, GUCA1B, GUCD1,
GUCY1B1, GULP1, HAPLN1, HAUS2, HAUS3, HDAC3, HDAC9, HDC, HDDC3, HEATR5A, HEG1, HEMK1, HIC2, HIF1A, HIF1AN, HINT1, HLA-DPB1, HLA-DQA1, HLA-E, HMGB1, HMGCS1, HNF1A, HNRNPA0, HNRNPDL, HNRNPU,
HNRNPUL2, HOOK3, HOPX, HOXB4, HOXD10, HPS1, HRNR, HS6ST3, HSBP1, HSD17B13, HSPA9, HSPB7, HTR4, IBA57, IDE, IDO1, IER5, IFI44L, IFIT3, IFT88, IGDCC3, IGDCC4, IGF2, IGF2BP3, IGFBP7,
IKZF1, IKZF2, IL16, IL18R1, IL22RA1, IL26, IL27RA, IL4R, IL6R, IL7, ILRUN, INA, ING1, INPP5B, INS-IGF2, INSL6, INSR, INSYN2A, INTS7, IPO7, IPO9, IQCE, IQCJ, IRAG1, IRAK3,
IRF1, IRF2BP2, IRGQ, ISLR2, ISX, ITCH, ITGA11, ITGA4, ITGA6, ITIH5, ITM2C, ITPRIPL2, JADE3, JAM3, JAML, JAZF1, JDP2, JMY, JUN, JUP, KANK3, KANSL1L, KATNAL1, KATNIP, KAZN,
KBTBD3, KBTBD8, KCNA1, KCNA7, KCNG3, KCNH6, KCNJ10, KCNJ13, KCNJ5, KCNJ5-AS1, KCNJ8, KCNK10, KCNK17, KCNMB2, KCNMB3, KCNN3, KCNS3, KCNV1, KCTD14, KCTD20, KDM1B, KIAA0040, KIAA0232, KIAA0319, KIAA0319L,
KIAA0825, KIAA1217, KIAA1328, KIAA1549, KIAA1671, KIAA1958, KIF3A, KIR2DS2, KIR2DS4, KIR2DS5, KL, KLF12, KLF17, KLF3, KLF6, KLF8, KLHL1, KLHL13, KLHL15, KLHL18, KLHL2, KLHL26, KLHL28, KLHL31, KLHL4,
KLHL5, KLHL6, KLHL8, KLK10, KMT2C, KPNA1, KPNA4, KPNA6, KRABD4, KRT77, KRT80, KSR1, KSR2, KYAT3, L1TD1, L2HGDH, L3MBTL1, L3MBTL4, LAIR1, LAMP2, LAMTOR3, LANCL2, LARP1, LCOR, LCORL,
LDHAL6A, LDLR, LDLRAD4, LEF1, LEPR, LHFPL2, LHFPL3, LILRB3, LIN28A, LIN54, LIN9, LINC02693, LINC03042, LINC03122, LIX1, LMLN, LMTK2, LMX1B, LONRF2, LOX, LPAR6, LPCAT2, LPGAT1, LPP, LRAT,
LRATD1, LRATD2, LRCH1, LRIT1, LRP1, LRP2BP, LRP5L, LRRC19, LRRC27, LRRC55, LRRC58, LRRC8D, LRRFIP1, LRRK2, LRRN4CL, LRRTM2, LSM14A, LSMEM1, LUC7L, LXN, LY6S-AS1, LY75-CD302, LYPLA1, LYRM7, LYSMD3,
LYSMD4, LZTS3, MACIR, MAGEB10, MANEA, MAP1B, MAP2, MAP3K2, MAP6, MAP7D3, MAPK1, MAPK1IP1L, MAPRE2, MAPRE3, MARVELD3, MATN3, MBD3, MBL2, MBNL3, MBTD1, MCAM, MCC, MCCC2, MCM9, MCOLN3,
MCTP1, MCTP2, MCU, MDM4, MEAK7, MECP2, MED13, MED25, MED26, MED29, MEDAG, MEF2A, MEGF10, MEGF11, MEGF9, MFSD1, MFSD6, MFSD8, MGA, MGAT4A, MICAL3, MIEF1, MIR646HG, MKI67, MKLN1,
MKRN1, MLC1, MLF1, MLF2, MLKL, MLX, MMAA, MMAB, MMGT1, MMP1, MMP16, MMP19, MMRN1, MOB1A, MOB3A, MOSPD1, MPEG1, MPPED2, MPV17L, MR1, MRO, MRPL32, MRPL35, MRPS10, MRPS25,
MRTO4, MSR1, MSS51, MTF2, MTG2, MTHFD2L, MTMR3, MTMR4, MTMR7, MTMR9, MTRF1L, MTRNR2L4, MTSS1, MTUS1, MUC15, MUC21, MXD1, MYBL1, MYEF2, MYL4, MYLIP, MYLK3, MYNN, MYO10, MYO1F,
MYO6, MYORG, MYSM1, MYT1L, N4BP2L1, N4BP2L2, NAALADL2, NABP1, NACC1, NADK, NAIP, NALCN, NALF1, NANOS2, NANP, NAP1L1, NATD1, NAV1, NAXE, NBPF11, NBPF14, NBPF15, NBPF3, NCAM1, NCAN,
NCBP1, NCBP2, NCOR1, NDC1, NDRG3, NDUFAF5, NDUFC2-KCTD14, NDUFS1, NEBL, NEDD4L, NEFH, NEGR1, NEIL3, NEMP2, NETO1, NEUROD4, NEXMIF, NF1, NFASC, NFAT5, NFE2L3, NFIA, NFIB, NFIX, NGFR,
NIF3L1, NIN, NIPA1, NKAIN2, NLN, NLRP3, NOL10, NOL9, NPAT, NPHS1, NPTX1, NR2C2, NR3C1, NR4A1, NR4A2, NRBP2, NRIP1, NRL, NRXN1, NSF, NSL1, NTRK2, NUDT4, NUFIP1, NUFIP2,
NUGGC, NUP160, NUP43, NUP50, NXNL2, NXPH3, NYAP2, OAS1, OBSL1, OC90, OCA2, ODAM, ODF2L, ODR4, OGG1, OLAH, OLFM3, OLFML1, OLFML2A, OLIG2, ONECUT2, OPCML, OPRK1, OPRM1, OR13A1,
OR2L13, OR51E2, ORAI2, ORC4, OSBPL2, OSBPL8, OSGIN2, OTC, OTUD4, OXCT1, OXGR1, OXTR, P2RY14, P2RY8, P4HA1, P4HA3, PABPC1L2A, PABPC1L2B, PAFAH1B2, PAG1, PAK6, PALM2AKAP2, PAPSS1, PAQR6, PARD3B,
PARD6B, PARM1, PARP11, PARP14, PARS2, PARVA, PAX5, PAX8, PAXX, PBLD, PBX1, PCDH11X, PCDH11Y, PCDH17, PCDH19, PCDH20, PCDH7, PCDH9, PCDHA1, PCDHA10, PCDHA11, PCDHA12, PCDHA13, PCDHA2, PCDHA3,
PCDHA4, PCDHA5, PCDHA6, PCDHA7, PCDHA8, PCDHA9, PCDHAC1, PCDHAC2, PCMTD1, PCNP, PCSK1, PCSK2, PCSK5, PCYT1B, PDCD2, PDCD7, PDE10A, PDE11A, PDE4B, PDE6A, PDGFA, PDGFD, PDK1, PDK3, PDPN,
PDX1, PDZRN4, PEA15, PECAM1, PELI2, PEX13, PFKFB2, PFKFB3, PGAP1, PGCKA1, PGR, PHACTR2, PHACTR4, PHB1, PHC3, PHF20L1, PHIP, PHKA1, PHLDA1, PHTF1, PHYHIPL, PI15, PIGC, PIGM, PIGR,
PIGX, PIK3C2A, PIKFYVE, PINK1, PIP4K2A, PIP4K2B, PKD2, PKHD1, PKIA, PKLR, PKNOX2, PLA2G12A, PLAA, PLAG1, PLAUR, PLCB1, PLCL1, PLEK, PLEKHB2, PLG, PLN, PLOD2, PLP1, PLPP3, PLS1,
PLSCR4, PLXNA4, PLXNB1, PLXNC1, PNKD, PNMA2, PNN, PNO1, PNPLA8, PNPT1, PNRC2, POF1B, POGLUT1, POLDIP2, POLH, POLI, POLR1F, POLR2K, POT1, POU2AF3, POU2F1, PPARGC1A, PPBP, PPM1A, PPP1R12B,
PPP1R16B, PPP1R3A, PPP1R3B, PPP1R9A, PPP2R5C, PPTC7, PRDM10, PRICKLE1, PRKAA2, PRKAB2, PRKACB, PRKCA, PRKCB, PRKCI, PRKDC, PRLR, PRMT2, PRMT3, PRND, PRP4K, PRPS2, PRR11, PRR12, PRR15L, PRR18,
PRR3, PRR34, PRRC1, PRRC2C, PRRG3, PRRG4, PRRX1, PRTG, PSAT1, PSD2, PSD3, PSMA5, PSMD5, PSME4, PTCD3, PTCH1, PTCHD1, PTEN, PTER, PTGDR2, PTGER3, PTGES2, PTGFR, PTGFRN, PTGS1,
PTK6, PTP4A1, PTPN20, PTPRD, PTPRE, PTPRT, PURB, PXMP4, PYGO2, PYROXD1, QKI, QRFPR, QRSL1, QSER1, RAB14, RAB18, RAB23, RAB27A, RAB27B, RAB2B, RAB31, RAB33B, RAB37, RAB39B, RAB3GAP1,
RAB3GAP2, RAB6A, RAB6C, RAB8B, RAG1, RAI14, RALGAPB, RALGPS2, RANBP10, RANBP17, RAP1B, RAP2A, RAP2B, RAPH1, RASAL2, RASGRP1, RASSF8, RAX, RB1, RB1CC1, RBBP4, RBFOX1, RBM22, RBM24, RBM33,
RBM4B, RBM8A, RBMS2, RBSN, RC3H1, RCAN2, RCOR1, RECQL, REDIC1, REEP3, RELA, RELT, REPS2, RER1, RERE, RFLNA, RFPL4B, RFX5, RFXAP, RGN, RGS9BP, RGSL1, RHBDD1, RHOQ, RHPN2,
RILPL1, RIMKLA, RIMOC1, RIMS1, RIMS2, RIN2, RINL, RIOK3, RLIG1, RLIM, RMND5A, RNASE13, RND2, RNF138, RNF14, RNF141, RNF144A, RNF146, RNF157, RNF185, RNF19A, RNF207, RNF212, RNF38, RNF39,
RNF41, RNFT2, RNLS, ROGDI, RORA, RPA1, RPE, RPH3A, RPL10, RPL22, RPL28, RPL36A, RPP30, RPRD1A, RPS6KC1, RPS6KL1, RRM2B, RSAD2, RSBN1, RSL1D1, RSU1, RTF1, RTL10, RTL9, RUFY2,
RUNDC1, RUNX1, RUNX1T1, RUNX2, RYK, RYR2, S100A7A, S1PR3, SAA2, SAMD12, SAMD5, SAMD9, SARM1, SASH3, SBNO1, SC5D, SCAMP1, SCEL, SCN3B, SCN8A, SCOC, SCUBE3, SDS, SEC16A, SEC22B,
SEC22C, SEC23IP, SECISBP2L, SELENOT, SELP, SEMA3D, SEMA3E, SEMA4G, SEMA5A, SEPHS2, SEPSECS, SEPTIN11, SEPTIN14, SEPTIN6, SEPTIN7, SEPTIN8, SERPINA9, SERPINB2, SESTD1, SETD5, SETX, SFRP1, SFRP4, SFXN5, SGCB,
SGCD, SGK3, SGMS2, SGO1, SGTB, SH2B3, SH2D4B, SH3BP2, SH3GL2, SH3GL3, SH3PXD2B, SH3TC2, SHISA3, SHISA7, SHISA9, SHOX, SHOX2, SHROOM1, SHROOM4, SIGLEC1, SIK2, SIM1, SIPA1L2, SIRT1, SIRT2,
SKI, SKIL, SKP1, SLAMF6, SLC10A7, SLC11A1, SLC11A2, SLC12A6, SLC15A2, SLC16A2, SLC16A6, SLC16A9, SLC17A4, SLC1A1, SLC1A2, SLC1A3, SLC22A2, SLC22A3, SLC23A1, SLC24A1, SLC25A21, SLC25A27, SLC25A28, SLC26A2, SLC28A2,
SLC2A2, SLC30A6, SLC30A7, SLC33A1, SLC35E2A, SLC35E3, SLC35F6, SLC37A3, SLC38A1, SLC38A4, SLC39A6, SLC39A9, SLC40A1, SLC4A4, SLC60A1, SLC60A2, SLC66A1LP, SLC66A3, SLC6A14, SLC6A15, SLC6A2, SLC7A11, SLC7A14, SLC9A2, SLC9A8,
SLC9B1, SLCO1A2, SLCO3A1, SLCO4C1, SLCO5A1, SLFN11, SLITRK4, SLMAP, SMAD2, SMAD9, SMAGP, SMC1A, SMCO1, SMG1, SMIM15, SMIM43, SMIM7, SMU1, SMURF1, SMYD4, SNAP25, SNAP29, SNAP91, SNAPC1, SND1,
SNED1, SNF8, SNTB1, SNX1, SNX14, SNX18, SNX3, SOCS6, SORCS1, SOX11, SOX6, SP3, SP4, SPAG9, SPART, SPATA2, SPCS3, SPDYE1, SPDYE5, SPDYE6, SPEN, SPHAR, SPIN3, SPINK2, SPOCK1,
SPON1, SPRR2E, SPRY3, SPSB3, SPTBN1, SRGAP2, SRP72, SS18, SSH1, SSR3, ST18, ST6GAL2, ST8SIA1, STAC, STAG3L4, STAM, STAMBP, STARD13, STAT3, STAU2, STEAP2, STEAP4, STIM2, STK17B, STMP1,
STN1, STOX1, STRBP, STX16, STX17, STX1B, STX2, STX3, STX6, STXBP5, STXBP5L, STYX, SUFU, SULT1E1, SULT2A1, SURF4, SUSD5, SWAP70, SWT1, SYCP3, SYNJ1, SYNM, SYNPO2, SYNPO2L, SYS1,
SYT1, SYT6, TAF1, TAF2, TAF5L, TANC2, TAOK1, TASOR, TBATA, TBC1D14, TBC1D2B, TBC1D30, TBC1D5, TBC1D8B, TCEAL9, TCF12, TCOF1, TDRD6, TEAD1, TECRL, TENM1, TENM4, TENT4B, TENT5A, TENT5C,
TESK1, TET1, TET2, TEX15, TEX56P, TFAP2C, TFDP2, TFPI, TFRC, TGDS, TGFA, TGFBR1, THAP1, THAP10, THAP2, THAP6, THBS2, THEM4, THNSL1, THOP1, THSD1, TIAL1, TIGAR, TIGD5, TIGD6,
TIPE1, TIPE2, TKTL1, TLCD4, TLN2, TLR4, TLR8, TM4SF18, TM9SF3, TMCC1, TMCO1, TMEM106B, TMEM117, TMEM123, TMEM130, TMEM132B, TMEM135, TMEM14C, TMEM150A, TMEM154, TMEM167A, TMEM17, TMEM170B, TMEM174, TMEM185B,
TMEM192, TMEM196, TMEM231, TMEM235, TMEM237, TMEM263, TMEM52B, TMEM63C, TMEM71, TMLHE, TMOD2, TMPRSS11F, TNFRSF19, TNFSF13B, TNFSF14, TNFSF15, TNIK, TNRC6B, TNS1, TP63, TPCN1, TPD52L3, TPH2, TPPP, TPR,
TRA2A, TRAF6, TRAK1, TRAM1L1, TRAM2, TRAPPC6B, TRDMT1, TRERF1, TRHDE, TRIAP1, TRIM26, TRIM36, TRIM58, TRIOBP, TRMT13, TRMT9B, TRPC1, TRPM7, TRPM8, TRPV3, TSC1, TSC22D2, TSFM, TSHZ3, TSN,
TSPAN12, TSPAN14, TSPAN18, TSPAN5, TSPAN9, TSR1, TTC33, TTC7A, TTC9, TTF2, TTLL11, TTYH1, TUBD1, TUSC3, TXNDC5, TYSND1, U2SURP, UBD, UBE2D4, UBE2F, UBE2H, UBE2K, UBE2QL1, UBE4A, UBIAD1,
UBL3, UBLCP1, UBR4, UCHL5, UCK1, UCP3, UMPS, UNC13A, UNC13D, UNC5D, UROD, USF3, USH2A, USO1, USP37, USP4, USP45, USP48, USP50, USP54, UTRN, UTS2, UVSSA, VAMP3, VANGL1,
VAPB, VASH2, VCF2, VEGFA, VEPH1, VEZT, VHL, VMA12, VMA21, VPS41, VPS53, VPS54, VSIG1, VSIR, VSTM4, VWA8, VWC2L, WASL, WDFY3, WDR33, WDR35, WDR48, WDR5, WDR5B, WIPF2,
WNT5A, WNT7B, WSB1, WSCD1, WWC1, WWTR1, XG, XIAP, XKR4, XKR6, XPNPEP3, XPR1, XYLT1, YAF2, YBEY, YEATS2, YIPF6, YPEL1, YTHDF3, YWHAB, YY1, YY2, ZBTB10, ZBTB34, ZBTB38,
ZBTB43, ZBTB46, ZBTB6, ZC3H11A, ZC3H12A, ZC3H6, ZDHHC2, ZDHHC21, ZDHHC3, ZFHX3, ZFP1, ZFP3, ZFP30, ZFP69, ZFR, ZFYVE26, ZHX3, ZIC5, ZKSCAN2, ZMAT3, ZMYM2, ZNF106, ZNF114, ZNF124, ZNF155,
ZNF180, ZNF185, ZNF214, ZNF217, ZNF22-AS1, ZNF227, ZNF234, ZNF235, ZNF24, ZNF256, ZNF264, ZNF280B, ZNF320, ZNF345, ZNF365, ZNF37A, ZNF385C, ZNF407, ZNF415, ZNF436, ZNF449, ZNF492, ZNF493, ZNF507, ZNF514,
ZNF516, ZNF518A, ZNF519, ZNF526, ZNF529, ZNF530, ZNF546, ZNF551, ZNF554, ZNF566, ZNF577, ZNF578, ZNF582, ZNF583, ZNF585A, ZNF599, ZNF606, ZNF609, ZNF615, ZNF626, ZNF652, ZNF667, ZNF678, ZNF682, ZNF704,
ZNF705A, ZNF705D, ZNF716, ZNF721, ZNF750, ZNF773, ZNF791, ZNF792, ZNF805, ZNF814, ZNF829, ZNF853, ZNF865, ZNF98, ZNG1A, ZNG1B, ZNG1C, ZNG1E, ZNG1F, ZNHIT6, ZNRF3, ZSCAN25

Set: hsa-miR-3152-3p
